# lysosomal transport

Organism: Dictyostelium discoideum
Source: Gene Ontology annotations
Aspect: biological process
Evidence codes: IMP mutant phenotype

The directed movement of substances into, out of or within a lysosome.

Genes annotated directly (5):
- apm1 (clathrin-adaptor medium chain AP-1): involved in, IMP PMID:12802059
- lvsB (BEACH domain-containing protein): acts upstream of or within, IMP PMID:11865029
- DDB_G0292878 (hypothetical protein): acts upstream of or within, IMP PMID:23885127
- DDB_G0279649 (Arf GTPase activating protein): acts upstream of or within, IMP PMID:25189617
- chcA (clathrin heavy chain): acts upstream of or within, IMP PMID:8034739

Further genes annotated to more specific terms (9):
prpf4B, syn7A, vamp7B, vps32, syn8A, apm3, vamp7A, scrA, apm4

Identifier: GO:0007041
Parent terms: is a vacuolar transport
Child terms with annotated genes: endosome to lysosome transport (7); Golgi to lysosome transport (1); late endosome to lysosome transport (1)
